positive regulation of bone resorption
Sus scrofa, Gene Ontology annotations

Any process that activates or increases the frequency, rate or extent of bone resorption.

Identifier: GO:0045780
Synonyms: up regulation of bone resorption; up-regulation of bone resorption; upregulation of bone resorption
Parent terms: is a regulation of bone resorption; is a positive regulation of multicellular organismal process
Regulates: positively regulates bone resorption
Aspect: biological process
Evidence codes: IBA biological aspect of ancestor; IEA electronic annotation; ISS sequence or structural similarity

Genes annotated directly (2):
- TNFRSF11A (TNF receptor superfamily member 11a): involved in, IBA
- SYK (spleen associated tyrosine kinase): involved in, IEA; ISS

Genes annotated directly: involved in, IEA (6):
- DCSTAMP (dendrocyte expressed seven transmembrane protein)
- ITGB1 (integrin subunit beta 1)
- MC4R (melanocortin 4 receptor)
- PLEKHM1 (pleckstrin homology and RUN domain containing M1)
- RUFY4 (RUN and FYVE domain containing 4)
- TNFSF11 (TNF superfamily member 11)
